PMC7672319-mmc2.xlsx-Stemness MSigDB62sel gmx-KORKOLA YOLK SAC TUMOR UP
Homo sapiens, Enrichr library Rummagene signatures

Study: PMC7672319
Set type: gene sets mined from supplementary tables of open-access papers
Resource: https://rummagene.com/

Labelled up (23):
- CCND2 (cyclin D2)
- CLSTN3 (calsyntenin 3)
- DDX11 (DEAD/H-box helicase 11)
- DDX11L8 (DEAD/H-box helicase 11 like 8 (pseudogene))
- DDX12P (DEAD/H-box helicase 12, pseudogene)
- DDX47 (DEAD-box helicase 47)
- DERA (deoxyribose-phosphate aldolase)
- GAPDH (glyceraldehyde-3-phosphate dehydrogenase)
- KLHL42 (kelch like family member 42)
- LDHB (lactate dehydrogenase B)
- LPCAT3 (lysophosphatidylcholine acyltransferase 3)
- LRP6 (LDL receptor related protein 6)
- MAGOHB (mago homolog B, exon junction complex subunit)
- PHB2 (prohibitin 2)
- PTMS (parathymosin)
- PTPN6 (protein tyrosine phosphatase non-receptor type 6)
- RECQL (RecQ like helicase)
- SINHCAF (SIN3-HDAC complex associated factor)
- SLC2A14 (solute carrier family 2 member 14)
- SLC2A3 (solute carrier family 2 member 3)
- TEAD4 (TEA domain transcription factor 4)
- TPI1 (triosephosphate isomerase 1)
- YARS2 (tyrosyl-tRNA synthetase 2)
